# ISTAROXIME

Organism: Homo sapiens
Source: DGIdb

Targets (9):
- ATP1A2 (ATPase Na+/K+ transporting subunit alpha 2): inhibitor; ChEMBL
- ATP1A1 (ATPase Na+/K+ transporting subunit alpha 1): inhibitor; ChEMBL, TdgClinicalTrial
- ATP1A4 (ATPase Na+/K+ transporting subunit alpha 4): inhibitor; ChEMBL
- ATP1B2 (ATPase Na+/K+ transporting subunit beta 2): inhibitor; ChEMBL
- FXYD2 (FXYD domain containing ion transport regulator 2): inhibitor; ChEMBL
- ATP2A2 (ATPase sarcoplasmic/endoplasmic reticulum Ca2+ transporting 2): activator; ChEMBL, TdgClinicalTrial
- ATP1A3 (ATPase Na+/K+ transporting subunit alpha 3): inhibitor; ChEMBL
- ATP1B3 (ATPase Na+/K+ transporting subunit beta 3): inhibitor; ChEMBL
- ATP1B1 (ATPase Na+/K+ transporting subunit beta 1): inhibitor; ChEMBL
